Disease: primary progressive multiple sclerosis
Species: Mus musculus
Database: Alliance of Genome Resources disease annotations
Description: A multiple sclerosis that is characterized by steady worsening of neurologic functioning, without any distinct relapses or periods of remission. The rate of progression may vary over time, with occasional plateaus or temporary improvements, but the progression is continuous.
Identifier: DOID:0050784
Synonyms: PPMS; primary-progressive MS; progressive remittent multiple sclerosis
Parent terms: is a multiple sclerosis
Evidence codes: IEA electronic annotation

Associated genes (11):
- Adamts14 (ADAM metallopeptidase with thrombospondin type 1 motif 14): implicated via orthology, IEA based on ADAMTS14 (Hsa)
- Bche (butyrylcholinesterase): marker via orthology, IEA based on BCHE (Hsa)
- Gc (vitamin D binding protein): marker via orthology, IEA based on GC (Hsa)
- Grn (granulin): marker via orthology, IEA based on GRN (Hsa) | implicated via orthology, IEA based on GRN (Hsa)
- H2-Ab1 (histocompatibility 2, class II antigen A, beta 1): implicated via orthology, IEA based on HLA-DQB1 (Hsa)
- H2-Eb1 (histocompatibility 2, class II antigen E beta): implicated via orthology, IEA based on HLA-DRB1 (Hsa)
- H2-Eb2 (histocompatibility 2, class II antigen E beta2): implicated via orthology, IEA based on HLA-DRB1 (Hsa)
- Igfbp3 (insulin-like growth factor binding protein 3): marker via orthology, IEA based on IGFBP3 (Hsa)
- Il4ra (interleukin 4 receptor, alpha): implicated via orthology, IEA based on IL4R (Hsa)
- Mmp9 (matrix metallopeptidase 9): marker via orthology, IEA based on MMP9 (Hsa)
- Shh (sonic hedgehog signaling molecule): marker via orthology, IEA based on SHH (Hsa)
